# interphase mitotic telomere clustering

Organism: Candida parapsilosis CDC317
Source: Gene Ontology annotations
Aspect: biological process
Evidence codes: IEA electronic annotation

The process whereby the mitotic telomeres are gathered together during, or prior to, attachment to the nuclear envelope.

Genes annotated directly (1):
- IPL1 (aurora kinase): acts upstream of or within, IEA

Identifier: GO:0120110
Synonyms: mitotic telomere clustering during interphase
Parent terms: is a telomere localization; part of mitotic telomere clustering and tethering at nuclear periphery
